Organism: Homo sapiens
Source: ChEA3 tissue library, heart
Content: genes co-expressed with the factor in samples of this tissue

Co-expressed genes (300):
TGDS, KATNA1, SRP54, IFT57, TTC9C, TAF9, EAPP, COPB1, DUSP11, DESI2, DDX50, FBXO33, STARD3NL, CLP1, FASTKD3, SNX7, C10orf88, ZKSCAN4, C14orf119, DDX47, SF3B6, NIPA2, CDC23, EEF1B2, ZNF263,
HYLS1, BTBD10, RARS2, TMEM60, BTG3, ACTL6A, ZUP1, ZNF317, CRNKL1, ZNF184, YME1L1, RLIG1, APTX, C1orf74, ARMCX5, BFAR, POLR2G, IFT25, ZNF565, SGCE, SFR1, PRMT9, AKAP10, NECAP1, GORAB,
SMG8, DDX20, FBXO7, PEX2, NXT2, TMEM237, MED31, ALG2, ZW10, MINDY3, PRRC1, FAF2, VIPAS39, SSBP1, POP1, GMPR2, YARS2, TIGD6, PPP2R3C, PLRG1, GOLGA7, ZBTB2, ATG5, ZNF561, ZNF691,
SHLD3, BUD31, BCL10, WDCP, ZNF77, PUS3, DUSP12, FAIM, MTMR2, GSKIP, TAF11, ANKRA2, UBTD2, RYK, ETAA1, KANSL2, PTRH2, URI1, DCAF13, CUL2, ADH5, APPBP2, C2orf76, ZNF180, RARS1,
NOC3L, POLR2B, ZNF625-ZNF20, HSPA13, HAT1, ZNF610, ZNF830, PPIL3, ENOPH1, CDC42, RP2, WDR20, PPP4R1, AZI2, TRIM23, WDR5B, RMND1, MED20, POLE3, TTC27, CAPZA1, UNC50, ATG3, MED30, INTS13,
RPP30, PSMD5, EXTL2, ZBTB49, ING3, C8orf48, C11orf58, ZSCAN16, PIBF1, SLC71A1, ADPRM, N4BP1, ORMDL1, RPL26L1, EIF2S1, C1orf52, SNX2, ABRAXAS2, RDH11, RCOR1, SPRTN, IFT43, MFAP1, NIP7, MAP3K7,
ASNSD1, ABI1, PALS1, ZNF230, C8orf76, RBBP9, ZFAND1, MAPK8, WDR44, PLAA, EXOC1, PPIL4, CNN3, STT3A, ARL16, ZBED8L, SLC30A6, TAF5, RPS6KC1, NUP35, PPP1R8, ARFIP1, DDX18, DDX31, LRRC42,
PSMD10, POGLUT2, XPNPEP1, SEC24A, ATG13, XRCC6, COMMD9, TXNDC9, RAB2B, RTCB, ZKSCAN5, TMEM263, NARS1, ZSWIM3, DERL2, PHF5A, TBC1D23, MGME1, GDI2, CCT8, DSN1, BBS7, RAB8A, PDZD11, PPP4R3A,
SSR2, CAAP1, RAD18, ZNF416, BUD13, POLR3F, WDR75, TMEM179B, SEPTIN10, THG1L, RAE1, ERH, RPL39, AIRIM, ZNF627, RHNO1, MINPP1, RPAP3, SDAD1, ZNF155, FIG4, LTV1, TRIAP1, TCTN3, UTP14A,
SRR, TOPORS, METTL23, VPS41, PDCL, TYW1, SWI5, RPS13, SLBP, COIL, CETN2, PGBD1, LZIC, TTC8, ZDHHC13, ACP1, ZBTB5, EXOSC9, STAU1, KYAT3, DHX40, ATG4C, DCUN1D5, ASTE1, AASDH,
TRMT10A, DDX27, TIMM10B, VPS35, MICU1, BBS4, BDH2, RNF170, IFT52, ESD, RPS24, C5orf15, DCPH1, ARMCX2, ARPC3, TAF2, MYNN, PGM2, DPY30, DCTD, PHOSPHO2, ARL13B, TMEM184C, FAM32A, USP14,
NUDCD1, TSN, SUMO1, PRORP, SNX12, NMD3, LTA4H, TDG, TRIM37, WDR48, ARB2A, METTL18, KLHL20, RRAGB, RBM45, PSMA4, PSMA5, IST1, DENR, RNF139, DCAF17, MAP2K4, TMEM183A, MED7, BORA

Transcription factor: GTF2B (general transcription factor IIB)
